Organism: Mus musculus
Source: Gene Ontology annotations (part 1 of 2)
Aspect: molecular function
Evidence codes: IBA biological aspect of ancestor; IDA direct assay; IEA electronic annotation; IGI genetic interaction; IMP mutant phenotype; ISO sequence orthology; ISS sequence or structural similarity; NAS non-traceable author statement

Genes annotated directly (338):
- Dppa2: enables, IDA (has input Syce1) PMID:21896782; IEA; IBA
- Gabpa: enables, IDA PMID:16757682; IDA (has input Pck1) PMID:22780989
- Paf1: enables, IDA PMID:22252316; IBA
- Hinfp: enables, IDA PMID:17767158
- Rarg: enables, IDA PMID:15327771
- Tle1: enables, IDA (occurs in CNS neuron (sensu Vertebrata); occurs in hypothalamus; has input Gnrh1) PMID:16002402
- Ppp2r3d: enables, IDA PMID:15522233
- Srebf1: enables, IDA (has input Fasn) PMID:15637161; IDA (has input Srebf1) PMID:17074803; IDA (has input Irs2) PMID:17074803; IDA (has input Pck1) PMID:17074803; 3 more
- Patz1 (POZ (BTB) and AT hook containing zinc finger 1): enables, IDA (has input Ce2) PMID:16491076
- Cebpb: enables, IDA PMID:21122806; IDA PMID:24216764
- Suz12: enables, IDA (has input Hoxa1) PMID:16687444; IDA (has input Hoxb1) PMID:16687444; IDA (has input Hoxb4) PMID:16687444; IDA (has input Hoxb6) PMID:16687444; 2 more
- Nelfa: enables, IDA PMID:21670248; ISO; IEA
- Cdc6 (cell division cycle 6): enables, IDA PMID:14667810
- Cbx5: enables, IDA PMID:10318760; IBA
- Cux1: enables, IDA (has input Trim61) PMID:15994318
- Zeb1: enables, IDA (has input Acta2) PMID:16824956; IDA (occurs in prolactin secreting cell; occurs in pituitary gland; has input Gh) PMID:17392792; ISO
- Phc1: enables, IDA (has input Hoxb8) PMID:16687444; IBA
- Pou2f1: enables, IDA (has input UniProtKB:P19070) PMID:16735694; ISO
- Atxn1: enables, IDA (has input Etv5) PMID:20628574; IDA (has input Ccnd1) PMID:20628574; IBA
- Ttc5: enables, IDA PMID:22362889
- Plac8 (placenta-specific 8): enables, IDA PMID:21982742
- Rag2: enables, IDA PMID:18025461; IDA PMID:18033247
- Kcnq1ot1: enables, IDA (occurs in placenta) PMID:20573698
- Calcoco1: enables, IDA PMID:15383530
- Wdr82: enables, IDA PMID:22252316; IDA PMID:33767452; IBA
- Ring1: enables, IDA (has input Hoxb8) PMID:16687444; IBA
- Hmga1: enables, IDA PMID:19389484
- Cic: enables, IDA (has input Etv5) PMID:20628574; IDA (has input Ccnd1) PMID:20628574; IDA (occurs in lung; has input Etv5) PMID:22014525; IDA (occurs in lung; has input Etv1) PMID:22014525; 1 more
- Dmrt1: enables, IDA (occurs in testis) PMID:23473982
- Hoxc13: enables, IDA PMID:21191399
- Smc4: contributes to, IDA (part of B cell differentiation; part of cell development; part of immunoglobulin heavy chain V-D-J recombination; occurs in pro-B cell) PMID:23531880
- Cramp1: enables, IEA; IBA
- Tcf4: enables, IDA (has input Igf2bp1) PMID:24192035
- Bahd1 (bromo adjacent homology domain containing 1): enables, IEA; ISS; IBA; ISO
- Esr1: enables, IDA (occurs in glandular secretory epithelial cell; occurs in uterine gland; has input Mmp7) PMID:18202148; IDA (occurs in glandular secretory epithelial cell; occurs in uterine gland; has input Cdkn1a) PMID:18202148; IDA (occurs in glandular secretory epithelial cell; occurs in uterine gland; has input Ccnd1) PMID:18202148; IDA (occurs in glandular secretory epithelial cell; occurs in uterine gland; has input Ltf) PMID:18202148; 5 more
- Grhl2: enables, IDA PMID:25758223
- Hdgfl2: enables, IDA PMID:22212508
- Fcor: enables, IDA PMID:22510882
- Pou4f1: enables, IGI with Rit2 PMID:12934100
- Svep1: enables, IDA PMID:15522233
- Lhx2: enables, IDA PMID:19146846; IDA (occurs in somatic stem cell; occurs in hair follicle) PMID:24012369
- Gmnc: enables, ISS
- Ncoa1: enables, IDA PMID:12446761; IDA (has input Mc2r) PMID:16109736; IEA
- Pus1: enables, IDA (occurs in nucleus) PMID:15327771
- Lef1: enables, IDA (has input Pou3f2) PMID:15024079; IDA (has input Mitf) PMID:15024079; IDA (occurs in future neurohypophysis; has input Pou1f1) PMID:16678101; IDA (has input Ihh) PMID:16818445; 5 more
- Sall1: enables, IDA (has input Kif26b) PMID:20439720
- Smarca4: enables, IDA PMID:10318760; IDA PMID:16245309; IDA PMID:16287714; IDA (has input Srebf1) PMID:17074803; 4 more
- Neurod1: enables, IDA PMID:18007592
- Med1: enables, IDA PMID:12446761; IDA (occurs in embryonic stem cell; has input Pou5f1) PMID:20720539; IDA (occurs in embryonic stem cell; has input Nanog) PMID:20720539; ISO; 1 more
- Cbfa2t3: enables, IDA PMID:19799863
- Atxn7 (ataxin 7): enables, IDA (has input Rho) PMID:14613968; IDA (has input Opn1sw) PMID:14613968
- Foxa1: enables, IDA (has input Pck1) PMID:22780989
- Hnf1a: enables, IDA (has input Pck1) PMID:22780989
- Cgas: enables, IDA PMID:28759028; IDA PMID:28759889; IDA PMID:32911480; IDA PMID:32911481; 4 more
- Men1 (multiple endocrine neoplasia 1): enables, IDA (has input Cdkn1b) PMID:15640349; IDA (has input Cdkn2c) PMID:15640349; IDA (has input Cdkn1b) PMID:16195383; IDA (has input Cdkn2c) PMID:16195383; 3 more
- Phf21a: enables, IDA (has input Syn1) PMID:16684532; IBA; ISO
- Pou5f1 (POU domain, class 5, transcription factor 1): enables, IDA (has input Pou5f1) PMID:15988017; IDA (has input Sox2) PMID:15988017; IDA PMID:18467660; IDA (has input Tet1) PMID:21295276; 1 more
- Tfap2a: enables, IDA PMID:15475956; IDA (occurs in lens; has input Bfsp1) PMID:18224708; IDA (occurs in lens; has input Fgf14) PMID:18224708; IDA (occurs in lens; has input Cdh1) PMID:18224708
- Fabp1: enables, IDA PMID:15522233
- Ovol2: enables, IDA (has input Snai2) PMID:24735878; IDA (occurs in keratinocyte; has input Trp63) PMID:24735878; IDA (occurs in keratinocyte; has input Zeb1) PMID:24735878; IDA (occurs in keratinocyte; has input Myc) PMID:24735878; 1 more
- Kdm3a: enables, IDA PMID:17943087; IDA PMID:17991879
- Prkaa1: enables, IDA PMID:20647423
- Gli3: enables, IGI with Smo (occurs in metanephros; has input Sall1) PMID:16396903; IGI with Smo (occurs in metanephros; has input Pax2) PMID:16396903; IEA
- Smarcc2: enables, IDA (occurs in neural stem cell; has input Tle1) PMID:23643363; IDA (occurs in neural stem cell; has input Eomes) PMID:23643363; IDA (occurs in neural stem cell; has input Cux1) PMID:23643363; IEA
- Tcf7l1: enables, IDA (occurs in glandular secretory epithelial cell; occurs in uterine gland; has input Mmp7) PMID:18202148; IDA (occurs in glandular secretory epithelial cell; occurs in uterine gland; has input Ccnd1) PMID:18202148; IDA (occurs in glandular secretory epithelial cell; occurs in uterine gland; has input Ltf) PMID:18202148; IDA PMID:18467660
- Zfp932 (zinc finger protein 932): enables, IDA PMID:21177534; IDA PMID:22391310
- Tasor: enables, IBA; IEA; ISO
- Rela (Rela proto-oncogene, NFKB subunit): enables, IDA (has input Wnt10b) PMID:19619491; IDA (has input Dkk4) PMID:19619491; IDA (occurs in diaphragm; has input Ankrd2) PMID:20442316; IDA PMID:21131967; 3 more
- Zfp386 (zinc finger protein 386 (Kruppel-like)): enables, IDA PMID:15522233
- Polr3g: enables, IDA (occurs in liver; occurs in nucleus) PMID:24107381; ISO
- Rbpj: enables, IDA (has input Hes1) PMID:17015435; IDA (has input Prop1) PMID:17015435; IDA (has input Rbpj) PMID:23571214; IDA (has input Prdm13) PMID:23639443
- Stag2: enables, IDA PMID:22415368; IDA (has input Pck1) PMID:22780989; IBA
- Polr3a: enables, IDA (occurs in liver) PMID:22287103
- Six1 (sine oculis-related homeobox 1): enables, IGI with Eya3 PMID:19008232; IGI with Ski PMID:19008232
- Kdm5a: enables, IDA PMID:20064375
- Skil (SKI-like proto-oncogene): enables, IDA (has input Afp) PMID:15657445
- Foxa2: enables, IDA (has input Pck1) PMID:22780989
- Fezf2: enables, IDA (has input Slc17a7) PMID:24997765; IDA (has input Gad1) PMID:24997765
- Pknox1: enables, IDA (has input Pck1) PMID:22780989
- Cdk1: enables, IDA PMID:18625720
- Mef2c: enables, IDA PMID:18086704
- Hdac1: enables, IDA PMID:15608638; IDA (has input Mc2r) PMID:16109736; IDA (occurs in future neurohypophysis; has input Hesx1) PMID:16678101; IDA (has input Gh) PMID:17392792; 3 more
- Macroh2a1: enables, IDA PMID:12082075
- Smc3: enables, IDA (occurs in embryonic stem cell; has input Pou5f1) PMID:20720539; IDA (occurs in embryonic stem cell; has input Nanog) PMID:20720539; IDA PMID:22415368
- Spi1: enables, IMP (happens during pro-T cell differentiation) PMID:30171019; IMP (occurs in neutrophil) PMID:30911105
- Smad2: enables, IDA (has input Afp) PMID:15657445; IDA (has input Mmp9) PMID:16619037
- Nr5a1: enables, IDA (has input Mc2r) PMID:16109736; IDA PMID:19389484
- Cited2: enables, IDA PMID:15475956; IDA PMID:16619037; IDA PMID:18653562
- Hoxd13: enables, IDA (has input Shh) PMID:16672333
- Meox1 (mesenchyme homeobox 1): enables, IDA PMID:15024065
- Cited1: enables, IDA PMID:17938205
- Snai2 (snail family zinc finger 2): enables, IDA (has input Pparg) PMID:17905753
- Mir208b (microRNA 208b): enables, IDA PMID:24137001
- Prdm13 (PR domain containing 13): enables, IDA (occurs in neural tube; has input Tlx3) PMID:23639443; IDA (occurs in neural tube; has input Tlx1) PMID:23639443
- Ccnt2: enables, IDA PMID:16245309
- Yap1: enables, IDA (has input Gli2) PMID:19952108; IDA (has input Snai2) PMID:21512031; IDA (has input Sox2) PMID:21512031
- Isl1: enables, IDA (occurs in retina; has input Pou4f2) PMID:18434421; IDA (occurs in retina; has input Pou4f1) PMID:18434421; IDA (occurs in retina; has input Isl2) PMID:18434421; IDA (occurs in retina; has input Shh) PMID:18434421; 2 more
- Sin3b: enables, IDA PMID:16103876
- Klhdc3 (kelch domain containing 3): enables, IEA; ISS; IBA; ISO
- Crx: enables, IDA (has input Rho) PMID:14613968; IDA (has input Opn1sw) PMID:14613968
- Hdac3: enables, IDA PMID:15832170; IDA PMID:24565863; ISO; IEA
- Cdk9: enables, IDA PMID:16245309; IDA PMID:23154982; ISO
- Nono: enables, IDA PMID:19389484
- Kat5: enables, IDA PMID:30297459; ISO; IEA
- Tgif1: enables, IDA PMID:16428452
- Prdm8: enables, IDA PMID:22284184
- Psip1 (PC4 and SFRS1 interacting protein 1): enables, ISO; ISS
- Mkrn1: enables, IDA PMID:15522233
- Nsd2 (nuclear receptor binding SET domain protein 2): enables, IDA (has input Isl1) PMID:19483677; IDA (has input Igfbp5) PMID:19483677; IDA (has input Pdgfra) PMID:19483677
- Hhex: enables, IDA (has input Esm1) PMID:16764824
- Pou4f2: enables, IDA (occurs in retina; has input Pou4f2) PMID:18434421; IDA (occurs in retina; has input Pou4f1) PMID:18434421; IDA (occurs in retina; has input Isl2) PMID:18434421; IDA (occurs in retina; has input Shh) PMID:18434421; 1 more
- Stag1: enables, IDA PMID:22415368; IDA (has input Pck1) PMID:22780989; IBA
- Hdac4: enables, IDA (occurs in Gr1-high myeloid suppressor cell) PMID:24768298
- Rpa1: enables, IDA PMID:12091911
- Pou1f1: enables, IDA (has input Pou1f1) PMID:16678101; IDA (has input Neurod4) PMID:17015435; IDA (has input Ghrhr) PMID:17015435; IDA (occurs in pituitary gland; has input Gh) PMID:17392792
- Nupr1: enables, IDA PMID:19723804
- Atf5: enables, IDA PMID:24216764; ISO; IEA
- Kat2b: enables, IDA PMID:16245309; ISO; IEA
- Cbx7: enables, IDA PMID:22056776
- Twist2: enables, IDA (has input Tnf) PMID:16831897
- Pax3: enables, IDA PMID:15729346
- Nkap: enables, IEA; ISS; IBA; ISO
- Nelfe: enables, IDA (part of negative regulation of transcription elongation by RNA polymerase II; occurs in chromatin) PMID:31399344; ISO; IEA
- Nfe2l1: enables, IDA PMID:25637874
- Bend6: enables, IDA (has input Rbpj) PMID:23571214
- Mlh1: enables, IDA PMID:14716311; IEA; ISO
- Cbx2: enables, IDA (has input Hoxb8) PMID:16687444
- Brd4: enables, IDA PMID:23154982; IDA PMID:23752591; ISO
- Pbrm1 (polybromo 1): enables, IDA (has input Crabp2) PMID:15601824; IDA (has input Rarb) PMID:15601824; IEA; IBA
- Rit2: enables, IGI with Pou4f1 PMID:12934100
- Barx2: enables, IDA PMID:15728386; IDA (occurs in mesenchymal stem cell; occurs in forelimb bud mesenchyme; has input Col2a1) PMID:15800003
- Ctbp1: enables, IDA (has input Ccne1) PMID:17392792
- Tbl1x: enables, IDA PMID:15728386
- Ajuba: enables, IDA PMID:18347060
- Rbmxl1: enables, IDA PMID:17188681; IDA PMID:19403048; ISO
- Crebbp: enables, IDA PMID:15832170; IDA (has input Pck1) PMID:22780989; IEA; ISO
- Med12 (mediator complex subunit 12): enables, IDA (occurs in embryonic stem cell; has input Pou5f1) PMID:20720539; IDA (occurs in embryonic stem cell; has input Nanog) PMID:20720539
- Atf2: enables, IMP (part of in utero embryonic development; has input Atf3; has input Ccnd1; has input Jun) PMID:17699753; IDA (has input Tgfb2) PMID:17767158
- Nfatc1: enables, IDA (occurs in myoblast; has input Myh3) PMID:24301466
- Epop: enables, IDA PMID:27863225; IDA PMID:27863226
- Ep400: enables, IBA; ISO; IEA
- Eed: enables, IDA (has input Hoxa1) PMID:16687444; IDA PMID:24105743; ISO; IEA
- Mcmbp: enables, ISS (happens during mitotic S phase); IBA; IEA; ISO
- Smarcc1: enables, IDA (has input Srebf1) PMID:17074803; IEA
- Trim66: enables, IDA PMID:24105743
- Hmgn1: enables, IDA PMID:12660172; IBA
- Sox14: enables, IDA PMID:24105743
- Ncoa5: enables, IDA (has input Il6) PMID:24332041
- Rcor1 (REST corepressor 1): enables, IDA (occurs in pituitary gland; has input Gh) PMID:17392792
- Jarid2: enables, IDA PMID:20064375; IDA PMID:20064376
- Egr2: enables, IDA PMID:17938205
- Nfatc2: enables, IDA (occurs in myotube; has input Myh8) PMID:24301466
- Hmgn5 (high-mobility group nucleosome binding domain 5): enables, IDA PMID:10692437; IEA
- Gata6: enables, IDA PMID:16199866
- Prmt5: enables, IMP PMID:18347060
- Ncor2: enables, IDA PMID:15832170; IDA (has input Cdkn1a) PMID:18347093; IDA (has input Fabp4) PMID:19066220; ISO; 1 more
- Rfx4: enables, IDA (has input Cx3cl1) PMID:16893423
- Thrb: enables, IDA PMID:22079090
- Gata1: enables, IDA (occurs in dendritic cell; has input Ifng) PMID:17505015; IDA (occurs in dendritic cell; has input Spi1) PMID:17505015; IDA (has input Hba-a1) PMID:19011221; IDA (has input Hbb-b1) PMID:19011221; 2 more
- Pparg: enables, IDA (has input Fabp4) PMID:19066220; IDA PMID:21035761; IDA (has input Tlcd3b) PMID:23275342; IDA (has input Fabp4) PMID:23275342; 2 more
- Srf: enables, IDA PMID:21379568
- Sf3b1: enables, IDA (has input Hoxa5) PMID:15741318; IDA (has input Hoxb1) PMID:15741318; IDA (has input Hoxb3) PMID:15741318; IDA (has input Hoxb4) PMID:15741318; 3 more
- Sin3a: enables, IDA (has input Pck1) PMID:17074803; IDA PMID:18212064
- Ncor1: enables, IDA PMID:17392792; ISO; IEA
- Sirt6: enables, IDA PMID:24105743; IEA; ISO
- Yy1: enables, IDA PMID:24137001
- Ncaph: contributes to, IDA (part of B cell differentiation; part of cell development; part of immunoglobulin heavy chain V-D-J recombination; occurs in pro-B cell) PMID:23531880
- Gata2: enables, IDA (has input Runx1) PMID:18184866; IDA PMID:18779319; ISO; IEA
- Ssrp1: enables, IDA PMID:22252316
- Satb1: enables, IDA PMID:21930775; IEA
- Cbx4: enables, IDA (has input Gh) PMID:17392792
- Rbpjl: enables, IDA (occurs in pancreas; has input Nr5a2) PMID:25063451
- Smarca1: enables, IDA (occurs in nucleus; has input Foxg1) PMID:22516202; IBA
- Pcgf2: enables, IDA (has input Hoxa5) PMID:15741318; IDA (has input Hoxb1) PMID:15741318; IDA (has input Hoxb3) PMID:15741318; IDA (has input Hoxb4) PMID:15741318; 4 more
- Dnmt1: enables, IDA PMID:24105743; IEA
- Npm2: enables, IDA PMID:24105743; IBA
- Polr3d: enables, IDA (occurs in liver) PMID:22287103; IDA (occurs in liver; has input SO:0000171) PMID:24107381; ISO; IEA
- Ldb1: enables, IDA (occurs in erythroid lineage cell) PMID:18550854; IDA (occurs in erythroid lineage cell; has input Klf1) PMID:18550854; IDA (has input Hba-a1) PMID:19011221; IDA (has input Hbb-b1) PMID:19011221
- Kat6a: enables, IGI with Ing5 (has input Tbx5) PMID:22921202; IGI with Ing5 (has input Tbx1) PMID:22921202; IBA
- Lcor (ligand dependent nuclear receptor corepressor): enables, IDA (has input Gh) PMID:17392792
- Znhit1: enables, IDA PMID:19501046
- Atrx: enables, IDA PMID:15522233; IEA; ISO
- Nsd1: enables, IDA PMID:15522233
- Ecsit: enables, IDA PMID:14633973
- Ezh2: enables, IDA PMID:15520282; IDA PMID:22056776; IDA (occurs in heart; occurs in nucleus; has input Myh7) PMID:23046516; IDA PMID:24105743; 4 more
- Pdx1: enables, IDA (has input Slc2a2) PMID:19651901
- Maz: enables, IDA (occurs in cell of skeletal muscle; has input Ckm) PMID:18710939; IDA (has input Efnb2) PMID:19268698
- Eomes: enables, IDA PMID:21822279
- Tle4: enables, IDA (occurs in CNS neuron (sensu Vertebrata); occurs in hypothalamus; has input Gnrh1) PMID:16002402
- Pbx2: enables, IDA (has input Shh) PMID:16672333
- Slc30a9: enables, IDA PMID:15988012
- Ascl1: enables, IDA (occurs in neural tube; has input Dll1) PMID:23639443; IDA (occurs in neural tube; has input Tlx3) PMID:23639443
- Sox2: enables, IDA (has input Pou5f1) PMID:15988017; IDA (has input Sox2) PMID:15988017
- Arx: enables, IDA (occurs in brain venous system; has input Calb2) PMID:21966449; IDA (occurs in brain venous system; has input Lmo3) PMID:21966449; IDA (occurs in brain venous system; has input Atrx) PMID:21966449; IDA (occurs in brain venous system; has input Cdkn1a) PMID:21966449; 17 more
- Satb2: enables, IDA (occurs in osteoblast; has input Hoxa2) PMID:16751105; IDA (occurs in cerebral cortex; has input Tbr1) PMID:23144223; IEA
- Nr5a2 (nuclear receptor subfamily 5, group A, member 2): enables, IDA PMID:19389484
- Creb3l1: enables, IDA (has input Col1a1) PMID:19767743
- Ep300: enables, IDA PMID:16245309; IDA (has input Pck1) PMID:22780989; IDA PMID:23752591; ISO; 1 more
- Ybx1 (Y box protein 1): enables, IDA (has input Trp53) PMID:24788519
- Tal1 (T cell acute lymphocytic leukemia 1): enables, IDA (occurs in yolk sac; has input Runx3) PMID:18184866; IDA (occurs in yolk sac; has input Runx1) PMID:18184866; IDA (occurs in liver; has input Runx3) PMID:18184866; IDA (occurs in liver; has input Runx1) PMID:18184866; 8 more
- Meiob: enables, IDA PMID:24068956; IMP PMID:24240703
- Prdm11: enables, IDA PMID:25499759
- Hmgn3: enables, IDA PMID:11356838; IDA (has input Slc2a2) PMID:19651901; IDA (has input Slc6a9) PMID:15082770; IBA; 1 more
- Smc2: contributes to, IDA (part of B cell differentiation; part of cell development; part of immunoglobulin heavy chain V-D-J recombination; occurs in pro-B cell) PMID:23531880
- Foxp1 (forkhead box P1): enables, IDA (has input Cdkn1a) PMID:18347093
- Ankrd2: enables, IDA (occurs in myoblast; has input Gsk3b) PMID:24434510
- Ing5: enables, IDA (has input Tbx2) PMID:22921202; IDA (has input Tbx3) PMID:22921202; IGI with Kat6a (has input Tbx5) PMID:22921202; IGI with Kat6a (has input Tbx1) PMID:22921202; 1 more

GO term: chromatin binding
Binding to chromatin, the network of fibers of DNA, protein, and sometimes RNA, that make up the chromosomes of the eukaryotic nucleus during interphase.
Identifier: GO:0003682
Parent terms: is a binding
Child terms with annotated genes: chromatin DNA binding (115); nucleosome binding (56); promoter-specific chromatin binding (97)
